Organism: Homo sapiens
Source: Harmonizome dataset CCLE Cell Line Gene Mutation Profiles
Set type: cell line
Association: gene-cell line associations by mutation of gene in cell line
Measurement: gene mutation by hybrid capture sequencing

Genes (77):
- NEK3 (NIMA related kinase 3)
- TFDP1 (transcription factor Dp-1)
- ERCC6 (ERCC excision repair 6, chromatin remodeling factor)
- DNAH8 (dynein axonemal heavy chain 8)
- GRIA3 (glutamate ionotropic receptor AMPA type subunit 3)
- FLI1 (Fli-1 proto-oncogene, ETS transcription factor)
- ADAM28 (ADAM metallopeptidase domain 28)
- DST (dystonin)
- SH3GL1 (SH3 domain containing GRB2 like 1, endophilin A2)
- NFIA (nuclear factor I A)
- CASP1 (caspase 1)
- GUCY2C (guanylate cyclase 2C)
- FGFR3 (fibroblast growth factor receptor 3)
- RPS6KB1 (ribosomal protein S6 kinase B1)
- ILK (integrin linked kinase)
- EIF4E (eukaryotic translation initiation factor 4E)
- ITGB1 (integrin subunit beta 1)
- MAPKAPK3 (MAPK activated protein kinase 3)
- MAP4K4 (mitogen-activated protein kinase kinase kinase kinase 4)
- TMEM123 (transmembrane protein 123)
- ADGRG4 (adhesion G protein-coupled receptor G4)
- BLM (BLM RecQ like helicase)
- NCAM1 (neural cell adhesion molecule 1)
- MAF (MAF bZIP transcription factor)
- TET1 (tet methylcytosine dioxygenase 1)
- TP53 (tumor protein p53)
- ITPR2 (inositol 1,4,5-trisphosphate receptor type 2)
- MAPKBP1 (mitogen-activated protein kinase binding protein 1)
- FN1 (fibronectin 1)
- FZD1 (frizzled class receptor 1)
- ADAM17 (ADAM metallopeptidase domain 17)
- STK25 (serine/threonine kinase 25)
- ANAPC5 (anaphase promoting complex subunit 5)
- PAX3 (paired box 3)
- HIF1A (hypoxia inducible factor 1 subunit alpha)
- PAX5 (paired box 5)
- DACH1 (dachshund family transcription factor 1)
- WNK1 (WNK lysine deficient protein kinase 1)
- NR1H2 (nuclear receptor subfamily 1 group H member 2)
- MTOR (mechanistic target of rapamycin kinase)
- CAMKV (CaM kinase like vesicle associated)
- MAML3 (mastermind like transcriptional coactivator 3)
- PIK3C2G (phosphatidylinositol-4-phosphate 3-kinase catalytic subunit type 2 gamma)
- MAP3K1 (mitogen-activated protein kinase kinase kinase 1)
- HNF1A (HNF1 homeobox A)
- MAP3K4 (mitogen-activated protein kinase kinase kinase 4)
- PRKDC (protein kinase, DNA-activated, catalytic subunit)
- RHPN2 (rhophilin Rho GTPase binding protein 2)
- STK31 (serine/threonine kinase 31)
- MSH3 (mutS homolog 3)
- RALA (RAS like proto-oncogene A)
- AKAP12 (A-kinase anchoring protein 12)
- MMP9 (matrix metallopeptidase 9)
- IGF1R (insulin like growth factor 1 receptor)
- CARD10 (caspase recruitment domain family member 10)
- KLK7 (kallikrein related peptidase 7)
- MYT1 (myelin transcription factor 1)
- CLTCL1 (clathrin heavy chain like 1)
- CREB3L2 (cAMP responsive element binding protein 3 like 2)
- MAP3K14 (mitogen-activated protein kinase kinase kinase 14)
- NPR1 (natriuretic peptide receptor 1)
- MET (MET proto-oncogene, receptor tyrosine kinase)
- TMPO (thymopoietin)
- EPHA10 (EPH receptor A10)
- ZAP70 (zeta chain of T cell receptor associated protein kinase 70)
- NCOA2 (nuclear receptor coactivator 2)
- TTN (titin)
- INSRR (insulin receptor related receptor)
- VEGFC (vascular endothelial growth factor C)
- MYC (MYC proto-oncogene, bHLH transcription factor)
- EDN1 (endothelin 1)
- ALPK2 (alpha kinase 2)
- MAST1 (microtubule associated serine/threonine kinase 1)
- PIK3C3 (phosphatidylinositol 3-kinase catalytic subunit type 3)
- ETV1 (ETS variant transcription factor 1)
- ARID1A (AT-rich interaction domain 1A)
- BRIP1 (BRCA1 interacting DNA helicase 1)

Gene list: BL41
Human Burkitt lymphoma cell line; established from the tumor tissue of an 8-year-old Caucasian boy with Burkitt lymphoma. (BRENDA Tissue and Enzyme Source Ontology, BTO_0003854)
